Dendritic branch point
Homo sapiens, Enrichr library Jensen COMPARTMENTS

Set type: proteins located in a subcellular compartment
Resource: http://compartments.jensenlab.org/

Genes (22):
- CALB1 (calbindin 1)
- CKAP4 (cytoskeleton associated protein 4)
- DLG4 (discs large MAGUK scaffold protein 4)
- DYNLRB1 (dynein light chain roadblock-type 1)
- FEN1 (flap structure-specific endonuclease 1)
- FMR1 (fragile X messenger ribonucleoprotein 1)
- GAD1 (glutamate decarboxylase 1)
- GOLPH3 (golgi phosphoprotein 3)
- GRIA4 (glutamate ionotropic receptor AMPA type subunit 4)
- MAP2 (microtubule associated protein 2)
- MAPRE3 (microtubule associated protein RP/EB family member 3)
- MAPT (microtubule associated protein tau)
- NAGK (N-acetylglucosamine kinase)
- NSF (N-ethylmaleimide sensitive factor, vesicle fusing ATPase)
- NTS (neurotensin)
- PHF1 (PHD finger protein 1)
- PVALB (parvalbumin)
- RHO (rhodopsin)
- SEPTIN6 (septin 6)
- SEPTIN7 (septin 7)
- SLC6A4 (solute carrier family 6 member 4)
- SYT1 (synaptotagmin 1)
